GOBP_POSITIVE_REGULATION_OF_CD4_POSITIVE_ALPHA_BETA_T_CELL_PROLIFERATION
Mus musculus, MSigDB 2026.2.Mm, GO biological process

positive regulation of CD4-positive, alpha-beta T cell proliferation

Exact source: GO:2000563

Members (6):
Cd81, Irgm1, Tgfbr2, Cd55, Cd55b, Xcl1
